Gene list: PTK7
Species: Homo sapiens
Database: Harmonizome dataset Pathway Commons Protein-Protein Interactions
Description: protein tyrosine kinase 7 (inactive). This gene encodes a member of the receptor protein tyrosine kinase family of proteins that transduce extracellular signals across the cell membrane. The encoded protein lacks detectable catalytic tyrosine kinase activity, is involved in the Wnt signaling pathway and plays a role in multiple cellular processes including polarity and adhesion. Alternatively spliced transcript variants encoding multiple isoforms have been observed for this gene. [provided by RefSeq, Jul 2012] (NCBI Entrez Gene Database, 5754)
Link: http://www.ncbi.nlm.nih.gov/gene/5754
Set type: interacting protein
Association: protein-protein associations from low-throughput or high-throughput protein-protein interaction data
Measurement: association by data aggregation

Genes (4):
RYK, HNF4A, UBC, CTNNB1
